# PC(20:1(11Z)/22:0)

Organism: Homo sapiens
Source: Harmonizome dataset HMDB Metabolites of Enzymes
Set type: metabolite
Association: protein-metabolite associations by manual literature curation
Measurement: association by literature curation

Genes (77):
PLA2G3, PLSCR3, PLA2G2C, PITPNM2, PLA2G10, PLA2G15, PLSCR5, MOGAT2, PLSCR4, PLSCR1, PEBP4, PLA2G4B, PLD3, PLA2G4A, PEMT, ATP8A2, LCAT, LPCAT3, LRAT, ATP8B3, PLD6, PLCD3, PLSCR2, PCYT1B, PLTP,
SGMS2, PITPNA, PITPNB, ATP11C, PLA2G4F, ATP9A, PLA2G2A, PITPNM1, PLA2G2E, PLA2G4C, ATP8B4, CEPT1, PLB1, PLD1, PCTP, ATP10D, PLA2G1B, CHKA, LPCAT1, ATP10B, PEBP1, ATP11A, PTDSS1, LYPLA1, PLA2G2D,
ATP8B1, PLD2, CHPT1, ATP8A1, PLA2G12A, SCGB1A1, LYPLA2, BDH1, ATP10A, PLA2G2F, ATP11B, PCYT1A, PLA2G4D, APOA5, ATP8B2, LPCAT2, PITPNM3, PNPLA6, ARFGAP1, SGMS1, PLA2G6, PLD4, ABCB4, PLA2G12B, CLC,
PLA2G4E, PLA2G5

Link: http://www.hmdb.ca/metabolites/HMDB08315
